microRNA set: tRNA (cytosine-2'-O-)-methyltransferase activity (GO:0052666)
Species: Mus musculus
Database: miEAA, GO Annotations indirect mature

microRNAs (14):
mmu-miR-1928, mmu-miR-212-5p, mmu-miR-221-3p, mmu-miR-222-3p, mmu-miR-290a-5p, mmu-miR-292a-5p, mmu-miR-3064-5p, mmu-miR-3065-5p, mmu-miR-3085-3p, mmu-miR-3087-3p, mmu-miR-3110-5p, mmu-miR-3470a, mmu-miR-362-5p, mmu-miR-5125
